Set: Oncocytoma renal
Species: Homo sapiens
Database: Enrichr library Rare Diseases GeneRIF ARCHS4 Predictions
Set type: genes associated with a disease
Resource: https://www.ncbi.nlm.nih.gov/gene/about-generif

Genes (200):
ACADVL, ACSL5, ACTN1, ACTN4, ADAM15, AKT1, AKT1S1, ALDOB, AMN, ANPEP, ANXA11, AOC1, APH1A, ARHGEF16, ARHGEF5, ATP1A1, ATP8B1, B3GNT3, BCL3, BCL9L, BTNL3, BTNL8, CANT1, CAPN1, CAPN2,
CAPNS1, CAST, CBLC, CD151, CDC42BPB, CDHR2, CDHR5, CENPB, CEP170B, CERS2, CES2, CHMP4B, CHPF, CHPF2, CLCA1, CLDN4, CLDN7, CLPTM1, CLRN3, CLTB, CNOT12, COPG1, CORO1B, CTDSP1, CTNNA1,
CTNND1, CYBRD1, DGAT1, DLST, DNM2, DPEP1, EHD2, ELMO3, ENTPD8, EPAS1, EPCAM, EPS8L2, EPS8L3, ERGIC1, ESRRA, FAM120A, FLII, GAK, GANAB, GIPC1, GNA11, GNB2, GNG12, GRINA, GUCA2A,
GUCY2C, HDLBP, IL13RA1, INF2, ISY1-RAB43, ITPR3, JUP, KHNYN, KIAA2013, KIF1C, KLF5, LAD1, LAMB2, LAMP1, LASP1, LGALS3BP, LIMA1, LMNA, LRP10, LRP5, LSR, MAFK, MALL, MAOA, MAPKAPK2,
MEP1A, MGAT1, MGAT4B, MINK1, MISP, MLEC, MMP14, MOGAT2, MOGS, MTMR11, MVP, MYH14, MYH9, MYO1A, MYO1C, MYO1D, MYO5B, MYOF, NAGLU, NBL1, NDST1, NFE2L1, NHERF4, NHSL3, NIBAN2,
NUCB1, OGDH, OGFR, P4HB, PACSIN2, PGAP6, PIEZO1, PKP3, PLCB3, PLXNB2, PNPLA6, PPARD, PRR15L, PRSS8, PXN, RAB11FIP5, RAB1B, RAB5B, RAB5C, RHOC, RPS6KA4, RRAS, RRBP1, RXRA, S100A11,
S100A16, SACK1H, SBNO2, SDC4, SDCBP2, SDF4, SEC61A1, SELENOP, SERINC2, SH3BP5L, SHC1, SLC38A10, SLC39A7, SLC4A2, SLC5A1, SLC6A19, SLC9A1, SNX33, SPINT1, SQSTM1, SSH3, ST14, SURF4, SZRD1, TAOK2,
TBC1D9B, TGOLN2, TIMP2, TINAGL1, TJP3, TM9SF3, TMBIM1, TMEM127, TMEM214, TMEM54, TMEM63B, TMIGD1, TNFRSF12A, TNFRSF1A, TPCN1, TPD52L2, TRIM25, TRIM8, TSPAN8, UBE2Z, UPF1, VDR, WDR1, XPNPEP2, ZDHHC5
